gastrointestinal system cancer
Homo sapiens, Rat Genome Database disease ontology annotations

An organ system cancer located in gastrointestinal tract that is manifested in organs of the gastrointestinal system.

Identifier: DOID:3119
Synonyms: cancer of digestive system; cancer of gastrointestinal tract; cancer of the digestive system; cancer of the gastrointestinal tract; digestive system cancer; digestive system cancers
Parent terms: is a organ system cancer; is a Gastrointestinal Neoplasms
Child terms with annotated genes: gastrointestinal carcinoma (4); pharynx cancer (179); hepatobiliary system cancer (6675); gastroesophageal cancer (2); intestinal cancer (4321); stomach cancer (6588); esophageal cancer (5766); oral cavity cancer (143); gastrointestinal lymphoma (3); gastrointestinal stromal tumor (79)
Further genes annotated only to more specific terms: 11996
Evidence codes: IAGP association of genotype and phenotype

Genes annotated directly (2):
- CES1 (carboxylesterase 1): disease progression, IAGP PMID:33586000
- SMAD4 (SMAD family member 4): IAGP PMID:25389115
